Organism: Rattus norvegicus
Source: Alliance of Genome Resources disease annotations
Evidence codes: IEA electronic annotation

Associated genes (1):
- Mdh1 (malate dehydrogenase 1): implicated via orthology, IEA based on MDH1 (Hsa)

Disease: developmental and epileptic encephalopathy 88
A developmental and epileptic encephalopathy that has material basis in homozygous or compound heterozygous mutation in the MDH1 gene on chromosome 2p15.
Identifier: DOID:0112222
Synonyms: DEE88; early infantile epileptic encephalopathy 88; EIEE88
Parent terms: is a early infantile epileptic encephalopathy; is a autosomal recessive disease; is a developmental and epileptic encephalopathy
